Aniridia
Homo sapiens, Enrichr library GeDiPNet 2023

Set type: genes associated with a disease
Resource: http://gedipnet.bicnirrh.res.in/

Genes (44):
BRCA2, BTRC, CHN1, COL25A1, DIS3L2, DLST, DLX5, DLX6, ELP4, EPS15L1, FAM111A, FH, FOXC1, FOXD3, FOXE3, GPC3, H19, ITPR1, KIF1B, LDHD, MAFB, MAX, MDH2, PAX6, PITX2,
PORCN, POU6F2, REST, RET, SDHA, SDHAF2, SDHB, SDHC, SDHD, SEM1, SLC25A11, TMEM127, TP63, TRIM28, TRIM44, TRIP13, VHL, WNT10B, WT1
